microRNA set: DYRK2
Species: Homo sapiens
Database: miEAA, NPInter mature

microRNAs (114):
- hsa-miR-301b-3p
- hsa-miR-379-3p
- hsa-miR-3160-3p
- hsa-miR-188-3p
- hsa-miR-208b-3p
- hsa-miR-374a-3p
- hsa-miR-497-3p
- hsa-miR-152-3p
- hsa-miR-301a-3p
- hsa-miR-1253
- hsa-miR-148a-3p
- hsa-miR-130a-3p
- hsa-miR-548i
- hsa-miR-515-3p
- hsa-miR-30d-3p
- hsa-miR-544b
- hsa-miR-4262
- hsa-miR-4325
- hsa-miR-548d-3p
- hsa-miR-708-3p
- hsa-miR-590-3p
- hsa-miR-25-3p
- hsa-miR-655-3p
- hsa-miR-297
- hsa-miR-382-3p
- hsa-miR-23c
- hsa-miR-29b-2-5p
- hsa-miR-196b-3p
- hsa-miR-3125
- hsa-miR-15b-3p
- hsa-miR-3666
- hsa-miR-559
- hsa-miR-195-3p
- hsa-miR-181a-3p
- hsa-miR-30e-3p
- hsa-miR-454-3p
- hsa-miR-32-3p
- hsa-miR-532-3p
- hsa-miR-208a-3p
- hsa-miR-519c-3p
- hsa-miR-3159
- hsa-miR-519b-3p
- hsa-miR-424-3p
- hsa-miR-455-3p
- hsa-miR-584-5p
- hsa-miR-93-3p
- hsa-miR-148b-3p
- hsa-miR-9-3p
- hsa-miR-126-3p
- hsa-miR-374b-3p
- hsa-miR-877-3p
- hsa-miR-376a-3p
- hsa-miR-935
- hsa-miR-550a-5p
- hsa-miR-3145-3p
- hsa-miR-548a-5p
- hsa-miR-376b-3p
- hsa-miR-4295
- hsa-miR-33b-3p
- hsa-miR-218-2-3p
- hsa-miR-367-3p
- hsa-miR-3171
- hsa-miR-548h-5p
- hsa-miR-181b-5p
- hsa-miR-2054
- hsa-miR-4282
- hsa-miR-23b-3p
- hsa-miR-107
- hsa-miR-519e-3p
- hsa-miR-181c-3p
- hsa-miR-3170
- hsa-miR-92a-1-5p
- hsa-miR-16-1-3p
- hsa-miR-548c-3p
- hsa-miR-103a-2-5p
- hsa-miR-1183
- hsa-miR-378a-5p
- hsa-miR-568
- hsa-miR-369-3p
- hsa-miR-410-3p
- hsa-miR-802
- hsa-miR-499a-3p
- hsa-miR-193a-3p
- hsa-miR-15a-3p
- hsa-miR-548b-3p
- hsa-miR-326
- hsa-miR-363-3p
- hsa-miR-187-3p
- hsa-miR-944
- hsa-miR-3161
- hsa-miR-3137
- hsa-miR-548w
- hsa-miR-330-3p
- hsa-miR-92b-3p
- hsa-miR-4272
- hsa-miR-588
- hsa-miR-193b-3p
- hsa-miR-581
- hsa-miR-3136-5p
- hsa-miR-28-3p
- hsa-miR-6838-5p
- hsa-miR-548j-5p
- hsa-miR-656-3p
- hsa-miR-23a-3p
- hsa-miR-519a-3p
- hsa-miR-488-3p
- hsa-miR-181d-5p
- hsa-miR-411-3p
- hsa-miR-342-3p
- hsa-miR-3163
- hsa-miR-26a-1-3p
- hsa-miR-130b-3p
- hsa-miR-3121-3p
- hsa-miR-30a-3p
